Organism: Homo sapiens
Source: miEAA, GO Annotations indirect mature

microRNAs (29):
- hsa-let-7b-5p
- hsa-miR-124-3p
- hsa-miR-128-3p
- hsa-miR-1284
- hsa-miR-140-3p
- hsa-miR-192-5p
- hsa-miR-215-5p
- hsa-miR-216a-3p
- hsa-miR-3138
- hsa-miR-329-3p
- hsa-miR-335-5p
- hsa-miR-3619-3p
- hsa-miR-362-3p
- hsa-miR-3681-3p
- hsa-miR-3941
- hsa-miR-448
- hsa-miR-4643
- hsa-miR-4731-3p
- hsa-miR-4776-5p
- hsa-miR-4786-5p
- hsa-miR-4789-5p
- hsa-miR-4800-5p
- hsa-miR-4801
- hsa-miR-484
- hsa-miR-603
- hsa-miR-615-3p
- hsa-miR-7114-5p
- hsa-miR-7974
- hsa-miR-8485

microRNA set: L-hydroxyproline transmembrane transporter activity (GO:0034590)
